Set: DYRK1B
Organism: Homo sapiens
Source: Harmonizome dataset KEA Substrates of Kinases
Set type: kinase
Association: substrate-kinase associations from low-throughput or high-throughput phosphoproteomics data
Measurement: association by data aggregation
dual-specificity tyrosine-(Y)-phosphorylation regulated kinase 1B. This gene encodes a member of a family of nuclear-localized protein kinases. The encoded protein participates in the regulation of the cell cycle. Expression of this gene may be altered in tumor cells, and mutations in this gene were found to cause abdominal obesity-metabolic syndrome 3. Alternative splicing results in multiple transcript variants. [provided by RefSeq, Jun 2014] (NCBI Entrez Gene Database, 9149)
Link: http://www.ncbi.nlm.nih.gov/gene/9149

Genes (8):
HDAC5, SF3B1, H3-3A, DYRK1B, HNF1A, CDKN1A, CDKN1B, CCND1
